# potassium ion homeostasis

Organism: Bos taurus
Source: Gene Ontology annotations
Aspect: biological process
Evidence codes: IEA electronic annotation

Any process involved in the maintenance of an internal steady state of potassium ions within an organism or cell.

Genes annotated directly (3):
- KCNQ1 (potassium voltage-gated channel subfamily Q member 1): involved in, IEA
- WNK1 (WNK lysine deficient protein kinase 1): involved in, IEA
- KCNH2 (potassium voltage-gated channel subfamily H member 2): involved in, IEA

Further genes annotated to more specific terms (12):
KCNMA1, ATP1B1, ATP1A1, ATP4B, PRKACA, ATP1A2, ATP1A3, ATP12A, KCNJ13, ATP4A, ATP1B3, ATP1B2

Identifier: GO:0055075
Parent terms: is a monoatomic cation homeostasis; is a inorganic ion homeostasis
Child terms with annotated genes: intracellular potassium ion homeostasis (12)
